# Oculopharyngodistal myopathy

Organism: Homo sapiens
Source: Orphanet rare diseases and associated genes

A rare, genetic neuromuscular disease characterized by progressive external ocular, facial and pharyngeal muscle weakness, leading to variable degrees of ptosis, ophthalmoparesis, facial muscle atrophy, dysarthria and dysphagia, as well as distal muscle weakness and atrophy of lower and upper extremities. Respiratory muscle involvement is common, but sensorineural hearing loss, asymmetrical extremity weakness and severe proximal weakness are rare.

Associated genes (6):
- GIPC1 (GIPC PDZ domain containing family member 1): disease-causing germline mutation(s), PMID:33374016
- NUTM2B-AS1 (NUTM2B antisense RNA 1): disease-causing germline mutation(s), PMID:37923380
- ABCD3 (ATP binding cassette subfamily D member 3): disease-causing germline mutation(s), PMID:39068203
- LRP12 (LDL receptor related protein 12): disease-causing germline mutation(s), PMID:31332380
- RILPL1 (Rab interacting lysosomal protein like 1): disease-causing germline mutation(s), PMID:35700120
- NOTCH2NLC (notch 2 N-terminal like C): disease-causing germline mutation(s), PMID:33693509

Identifier: ORPHA:98897
Parent terms: is a Rare disorder with ptosis; is a Autosomal dominant distal myopathy; is a Progressive muscular dystrophy; is a Rare genetic neuromuscular disorder with ocular motility/alignment anomaly; is a Autosomal recessive distal myopathy; is a Rare neuromuscular disorder with ocular motility/alignment anomaly
